NCI-H920
Homo sapiens, Harmonizome dataset Klijn et al., Nat. Biotechnol., 2015 Cell Line Gene CNV Profiles

disease: adenocarcinoma; non-small cell lung cancer (lung primary) (Cell Line Ontology, CLO_0008126)

Set type: cell line
Association: gene-cell line associations by copy number variation of gene across cell lines
Measurement: copy number variation by microarray

High copy number (1187):
GSDMC, ASAP1-IT2, ASAP1-IT1, ADCY8, ZNF493, GPR68, ZNF85, ZNF429, ZNF708, ASAP1, ZNF738, MIR589, LOC100129484, FBXL18, DGLUCY, CYRIB, ZNF714, ZNF43, ZNF100, AKR1C2, ZNF430, LOC400682, MIR5194, CCDC88C, LINC00664,
SNORA11B, CEACAM6, LOC641367, MIR3666, ZNF431, LINC00977, DST, FOXP2, RNF216, MIR1205, LINC02912, MIR3686, JRK, ARC, TNRC18, CENPQ, ANKRD7, LSM8, POTEM, LOC100653149, DUXAP9, OR11H2, TFAP2B, TFAP2D, TFEC,
RNVU1-7, NBPF11, GPHRA, SEC22B, CYTOR, MIR4435-1, LOC100652743, MIR4771-1, RAB23, BEND6, BAG2, ZNF451, KIAA1586, LOC100506188, PVT1, LY6E, DEFB115, GJA5, LY6E-DT, LOC100505985, DEFB112, DEFB110, DEFB133, DEFB114, DEFB113,
PRIM2, AJAP1, MLIP-IT1, FST, KLHL31, GCLC, LRRC1, PSCA, LOC100505824, HYDIN2, NBPF12, MIR4417, OR4M1, OR4Q3, HCRTR2, NBPF10, NUDT4B, NOTCH2NLA, GPHRB, LOC284561, NBPF9, GJA8, KANSL1-AS1, LOC100294336, COL21A1,
SLC29A4, ACTB, RNF216-IT1, HMGCLL1, GFRAL, TES, HJV, POLR3GL, POLR3C, ANKRD35, PIAS3, NUDT17, TXNIP, PEX11B, RBM8A, GNRHR2, ITGA10, ANKRD34A, LIX1L, RNF115, PDZK1, CD160, FSCN1, LOC100288712, ZNF208,
SACK1B, MED6, ADAM20, ADAM20P1, MIR1207, CYP11B2, KANSL1, HES2, MIR4252, ESPN, CRISP1, RHAG, PGK2, CRISP2, CRISP3, C6orf141, TAS1R1, ZBTB48, NOL9, KLHL21, PHF13, THAP3, TINAG, MLIP, DNAJC11,
PLEKHG5, TNFRSF25, ELOVL5, GCM1, ADAM21, LOC728989, LOC100505887, OR4K1, OR4K5, OR4K2, OR4N2, CAMTA1, GUSBP4, POM121L14P, PPIAL4A, NBPF8, LOC730257, LINC00623, SRGAP2B, TXNRD1, MCCC2, SEMA3D, PRKAB2, PDIA3P1, FMO5,
SLURP1, THEM6, BCL9, LYPD2, LOC100288181, LYNX1, LY6K, ACP6, LY6D, EFHC1, TRAM2, GSTA3, PAQR8, MIR1206, GML, ARL15, KHDRBS2, CAV2, EID3, GLYATL3, CYP11B1, RN7SK, CILK1, FBXO9, GSTA4,
MIR5685, RUMY4, PPIAL4G, LRATD2, CEACAM3, CAV1, DNAJC2, PMPCB, PSMC2, DPY19L2P2, RPL19P12, NAPEPLD, BMP5, CHD1L, NFE4, LRRC17, FBXL13, ARMC10, LINC00624, MIR4459, SLC26A5, GSTA1, GSTA2, MIR581, ZNF726,
LOC100505851, PLEKHO1, ANP32E, CA14, APH1A, C1orf54, CIART, RPS16P5, MOCS2, LOC257396, GSTA7P, MRPS21, RELN, LGSN, MIR1208, ORC5, VPS45, PPIAL4C, LINC00869, FAM231D, LOC642441, LOC388692, LOC645262, LOC100293748, FCGR1CP,
MCM3, RPRD2, H2BC21, H2AC21, H2AC20, SV2A, BOLA1, H2BC20P, H3C15, H4C15, H2AC19, MTMR11, SF3B4, PRPF3, NDUFS4, MIR548U, GSTA5, ITGA1, CCAT1, ZNF254, HAVCR1P1, FAM185A, ITGA2, TRAM2-AS1, MACC1,
MACC1-AS1, PFN1P2, TARS2, PDE4DIP, ADGRB1, OTUD7B, LOC100506098, MET, PKHD1, NBPF15, LOC645166, PPIAL4E, PPIAL4F, FLJ37786, PPIAL4D, RNVU1-18, H2BC18, H3C13, H3C14, H4C14, FCGR1A, H2AC18, PELO, IL17F, MTRNR2L9,
LOC100129104, HYDIN, CASC8, FLJ45872, POU5F1B, ENSA, ECM1, FALEC, IL17A, LOC653513, PLGLB2, LOC730268, RGPD2, MMUT, IQANK1, MAPK15, CCDC166, LINC02878, MIR4664, SACK1H, MIR548AR, CDC16, NBPF14, MIR4502, UPF3A,
PCAT1, CHAMP1, ZNF707, ST3GAL1, TMEM14A, PHF3, PTP4A1, ZHX2, VWDE, ADAMTSL4, MCL1, NRBP2, MIR4257, MIR206, MIR133B, TIGD5, PYCR3, GFUS, ZNF623, EEF1D, TTC9, SCRIB, MIR937, PUF60, MIR1204,
LOC730101, TSNARE1, MKRN1, ZFAT, ZFAT-AS1, LINC01007, PLEC, LRRC24, LRRC14, RECQL4, ARHGAP39, C8orf82, MYC, MIR661, GPT, PPP1R16A, SLC33A2, NAPRT, ARNT, CTSK, LY6S-AS1, GPAA1, OPLAH, EXOSC4, CYC1,
SHARPIN, MAF1, HAS2, SPATC1, SMPD5, WDR97, ZNF251, RPL8, ZNF34, LOC100132057, LINC01138, GRINA, HAS2-AS1, PARP10, MIR5087, FAM135B, HGH1, MROH1, KLHL38, TOP1MT, MROH6, HSF1, GSDMD, FOXH1, KIFC2,
BOP1, MIR4472-1, LINC00051, SCX, ZNF517, ZFP41, LOC100130027, CAPZA2, ZFTRAF1, UBR4, GPIHBP1, MIR1302-7, RNF207, ICMT, DGAT1, LOC100507316, GLI4, ZNF696, MIR30B, MIR30D, CTSS, IKBKB, TONSL, LOC100129596, POLB,
RPL22, DKK4, ACOT7, RHPN1-AS1, SLC39A4, ANXA13, ICMT-DT, HES3, RHPN1, GPR153, VPS28, SCRT1, DENND3, USP42, ZC3H3, CATSPERQ, FBXL6, MIR1234, CPSF1, MIR939, SLC52A2, ADCK5, FER1L6-AS1, DERL1, LY6H,
FER1L6, MAFA, EFCAB10, MIR486-1, GOLPH3L, RINT1, DLD, LOC100130071, SLC20A2, C8orf76, MIR4663, SACK1A, SACK1A-AS1, VDAC3, PUS7, GPAT4, CYTH3, FAM91A1, NPHP4, ZHX1-C8orf76, ELAVL2, HORMAD1, EIF2AK1, AIMP2, ANK1,
SLC45A4, MTSS1, ZNF7, NKX6-3, GINS4, SFR1, GOLGA7, MIR609, CFAP43, GSTO1, MIR4482, GSTO2, CHD5, ZHX1, PLAT, AP3M2, COMMD5, ZNF815P, MIR4689, TBC1D31, CHRNA6, SLC26A3, CHRNB3, HOOK3, COL17A1,
ATAD2, POMK, TMEM240, FNTA, SSU72, HGSNAT, MIR548D1, MIR548AA1, LOC100129476, TRAPPC9, ATAD3A, KCNAB2, FBXO32, THAP1, MIR936, ATAD3B, RNF170, ITPRIP, ZNF250, CFAP58, ATAD3C, PMS2, POTEA, TATDN1, RSPH10B,
CCZ1, OCM, MIR4469, NDUFB9, CFAP58-DT, ZNF728, ZNF730, CDKN2B-AS1, NTAQ1, AURKAIP1, LOC148413, MRPL20, CCNL2, FNDC10, ZNF492, INTS11, MIB2, MXRA8, VWA1, ANKRD65, TMEM278, LOC100131910, TRIB1, MMP23B, DVL1,
CDKN2B, CDKN2A, CDK11A, CCDC71L, PGD, LOC374890, CBLL1, GOLGA2P9, ATXN7L1, RNF139, TYW2, SQLE, IGFBPL1, ZNF572, MIR4662A, MIR4662B, ZNF99, CDKN2A-AS1, SLC35E2A, PUSL1, TAS1R3, CPTP, MMP23A, LOC100506422, ERRFI1,
ERICH2, MYL10, TNFRSF9, NADK, SLC26A4, PARK7, WASHC5, CDK11B, ALDH1B1, NSMCE2, MOB3B, FAM220A, SLC26A4-AS1, SLC35E2B, MIR31HG, KAT6A, LINC01239, IFNE, MIR31, PRKAR2B, IFNA1, MDFIC, DMRTA1, LINC00964, PLAA,
IFNA8, HINT3, PIK3CG, IFNA6, LRRC19, KLHL9, IFNA2, IFNA13, IFNA22P, IFNA5, IFT74, ZNF91, SMIM19, TUSC1, KCNK9, CFTR, IFNA17, IFNA14, PGPEP1, TEK, CHRAC1, IFNA7, IFNA10, IFNA16, IFNA4,
NDUFS6, MIR3189, MROH5, GDF15, MRPL36, ACAP3, LRRC25, LINC01300, ASZ1, SHB, SLC25A51, COL22A1, ZNF724, CAAP1, IFNA21, EQTN, HACD4, FZD1, IFNB1, IFNW1, MTAP, TRMT10B, DCAF10, EXOSC3, REXO6P,
IPO5P1, RPSA2, FAM220BP, ST7-OT3, SH3GL2, LOC100130458, ST7-AS2, FAM95C, AGO2, CNTNAP1, EZH1, PSME3, ZNF681, EYS, FAM201A, ANKRD18A, GPR20, WNT2, TMEM65, IFI35, AARSD1, PTGES3L, RUNDC1, RPL27, ZNF675,
CCR10, PTP4A3, PLEKHH3, CNTD1, COA3, TUBG2, BECN1, FBXO10, ST7, RAMP2-AS1, VAT1, WNK4, LINC00671, VPS25, AOC2, AOC3, AOC4P, LOC100506489, C9orf72, TOMM5, POLR1E, IFNK, RAMP2, MIR4473, TRMT11,
FRMPD1, G6PC1, HSD17B1, PAX5, FOCAD, RETREG3, TUBG1, PSMC3IP, COASY, MLX, MLLT3, SLC24A2, ZCCHC7, ZBTB5, RPS6, GRHPR, ST7-AS1, ST7-OT4, RND2, CEL, MIR491, ACER2, NAGLU, MAP1LC3BP1, MIR4476,
ATP6V0A1, KHDRBS3, CNTLN, MSH6, MIR5010, MIR4474, MIR548AT, RBM23, PRMT5-AS1, PRMT5, CDK14, ANKIB1, CAVIN1, STAT5A, LOC648570, MIR4540, SAXO1, BRCA1, LINC00861, ADAMTSL1, KRIT1, LOC286094, DENND4C, RRAGA, GATAD1,
MIR1285-1, SCARNA8, PLIN2, HAUS6, MTERF1, SDHAP3, LOC728613, EBLN3P, STAT3, ITGA2B, MYORG, BNC2, SLC25A39, GRN, RUNDC3A, FAM171A2, SPMIP6, UBAP1, KIF24, REM2, LRP10, ERVW-1, NBR2, MIR4277, DMRT1,
NUDT2, MIR4707, HAUS4, AJUBA, DMRT3, MIR3152, PSIP1, MIR4475, RAP1GDS1, TMEM106B, RAP1BP1, PTK2, MPP3, LRRD1, UBTF, MGC24103, MMP14, SLC4A1, NFIB, NBR1, CYP51A1-AS1, SNORD121A, UBAP2, KANK1, MIR151A,
ATXN7L3, FAM219A, TTC39B, FREM1, DMRT2, SSBP4, TMUB2, ASB16-AS1, ASB16, HROB, UBE2R2, G6PC3, TMEM101, NAGS, LSM12, PYY, HDAC5, CD300LG, SNAPC3, LRRC37A4P, CFAP97D1, TMEM106A, DNAI1, LOC389705, NDRG1,
CCDC200, SP5, CNTFR, MELK, AKAP9, ENHO, LINC01012, GPATCH8, KRT17, KRT42P, SCYL1, PIGO, FANCG, STOML2, VCP, DCAF12, PTPRD, HEXIM1, LOC100134173, RFX3, ARF2P, DCTN3, RPP25L, CNTFR-AS1, ARID3C,
SIGMAR1, LINC02210, LOC730098, GALT, CCL27, IL11RA, ACBD4, DCAKD, LOC644172, HEXIM2, KRT14, HIGD1B, MPP2, KRT19, CYP51A1, SMARCA2, ATOSB, KRT16, ADH7, MAP3K14, MALAT1, PRPS1L1, ADAM11, KRT15, MIR1302-6,
LTBP3, ZNRD2-DT, NMT1, FMNL1, EFTUD2, PPY, FZD2, CCL19, PLEKHM1, KRT9, SPATA31G1, DBF4B, SIPA1, MIR4489, MIR4690, PCNX3, LINC00974, NEAT1, MIR4315-1, CRPPA, SPATA32, CER1, SNX13, GJC1, DOCK8,
ZNRD2, FAM89B, VLDLR, KRT32, SOST, ZDHHC21, DUSP3, PLCD3, ARHGAP27, KRT13, SPATA31F1, CCDC43, MEIOC, SPATA31F2P, KRT35, EHBP1L1, LOC100505782, MAP3K11, MRPL52, PUM3, MIR612, KCNV2, KRT36, FAM215A, MAP3K14-AS1,
KCNK7, DSERG1, ZNF391, CCL21, KRT31, KRT37, KRT38, PHF24, DNAJB5, CCIN, MSMP, RGP1, TPD52L3, GJD3, LINC00583, VLDLR-AS1, IL33, KRTAP17-1, KRTAP16-1, CRPPA-AS1, GNE, GBA2, NPR2, SPAG8, HINT2,
DOCK8-AS1, FAM221B, TYRP1, GLIPR2, TMEM8B, KRT34, LOC100653049, CREB3, TLN1, HSPA7, FCGR3B, RCL1, TPM2, TSPAN5, KRT33A, TOP2A, AGR2, KRT33B, CLTA, TSPAN13, LURAP1L, MEOX1, HLA-DQA2, AHR, DNAAF19,
GFAP, MIR101-2, HBP1, BTN3A3, KDM4C, KRT20, MPDZ, SPRY3, ZNG1A, CENPS, IGFBP4, KRTAP9-7, ZNF184, KRTAP9-6, BTN2A2, KRT12, LINC00910, BTN2A3P, BTN3A1, OR13J1, ARL4D, WASHC1, DDX11L5, FAM138C, MIR1302-9,
FOXD4, DMAC1, RNF38, HLA-DQB2, LINC01235, MIR3135B, UNC13B, KIF18B, TESK1, MIR4667, CD72, CIMIP2B, RUSC2, KRTAP9-8, KRTAP9-9, KRTAP9-3, KRTAP9-4, CA9, ATP8B5P, KRTAP9-1, KRTAP9-2, KRTAP4-1, UHRF2, VAMP7, RECK,
KRT10-AS1, C1QL1, KRTAP4-2, KRT10, IL9R, LOC100508175, KRT28, CCDC107, SIT1, RMRP, ARHGEF39, RARA, ETV4, BTN3A2, KRT23, KRTAP4-3, KRTAP4-5, KRTAP4-4, KRTAP4-6, JAK2, GLIS3, KRT26, OR2S2, INSL6, CEACAM5,
PDCD1LG2, MLANA, AK3, TNS4, FLJ32255, LOC730974, MAPT, MIR2117, PLPP6, KRT27, DHX8, KRT25, STH, MIR4665, RANBP6, GLDC, CDC37L1, SPAAR, INSL4, HRCT1, SLC1A1, CEACAM7, KRTAP4-11, KRTAP4-12, SPATA6L,
ADH1C, LOC153684, LOC100132356, LAMB1, LOC648987, RLN1, CRHR1, GLIS3-AS1, RASA3, KRT24, BRD10, KRTAP1-1, CEACAM4, KRTAP3-1, KRTAP2-1, KRTAP1-3, KRTAP1-5, KRTAP4-9, KRTAP4-8, MAPT-AS1, ANXA2R, KCNU1, LOC100506639, KRTAP4-7, KRT39,
KRTAP2-4, SPPL2C, CCR7, NCOA7, RLN2, KRTAP2-2, AGR3, TMEM255B, PLGRKT, ADPRHL1, SELENOP, CCDC152, KRTAP3-2, KRTAP3-3, TFDP1, ATP4B, KRTAP2-3, KRT40, CD274, ZBTB35, MAPT-IT1, GAS6-AS1, LINC00552, GRK1, GAS6-DT,
GAS6, LINC00452, SWINGN, NSF, SMARCE1, GOSR2, RN7SL1, NIM1K, ERMP1, DCUN1D2, SLC9D1, RIC1, RPS29, TRDMT1, KCNN4, KRT222, LRR1, HNF1B, CENPS-CORT, CDC27, NEMF, DNAAF2, MGAT2, RPL36AL, KLHDC1,
POLE2, CUL4A, MIR5089, KLHDC2, PCID2, RN7SL2, PROZ, LOC100294341, F7, KPNB1, LAMP1, TRAPPC6B, WNT9B, ARF6, RPRML, GEMIN2, MRPL45P2, WNT3, EFCAB13, MYL4, LOC100506446, HMGCS1, GRTP1, NPEPPS, DNAH1,
MIRLET7G, WDR82, MIR135A1, GLYCTK, CCL28, F10, ITGB3, PPM1M, LRRC37A2, ARL17A, TBKBP1, CBX1

Low copy number (419):
ANKRD30BL, METTL21C, CFHR2, ASPM, CFHR5, F13B, CFH, KCNT2, MIR4735, NKAIN3, GPR39, FLJ39080, MIR2052, TPR, UBE2W, MIR5681A, MIR5681B, OCLM, PDC, MTBP, ALG10, SWT1, ODR4, TRMT1L, PTPN18,
IMP4, VMA22, SNTB1, MRPL13, PTGS2, PI15, CFHR3, MIR663B, MZT2A, TUBA3D, LOC150776, MIR4784, POTEKP, LOC100507460, MZT2B, LOC100653162, TUBA3E, SMPD4, POTEI, FAR2P2, LOC646743, CYP4F62P, CFC1B, POTEJ, FAR2P3,
CFC1, CYP4F30P, PRSS40A, RAB6C, RAB6C-AS1, LOC389033, GPR148, MED15P9, CCDC74B, POTEF, LOC401010, AMER3, CFHR1, LINC03124, RIDA, CDRT15P3, IVNS1ABP, CCDC74A, FAM168B, ARHGEF4, LOC151121, ZFHX4-AS1, APTX, SLC5A7, SYT10,
NCKAP5, LOC100505718, TRAM1, TMEM74, ATP6V0D2, RBIS, LRRCC1, LOC100507258, E2F5, LAGE3P1, CARF, NBEAL1, PLEKHB2, COL14A1, CRISPLD1, DENND5B, LOC648771, DCAF4L2, LINC01120, LOC440910, RAB6D, POTEE, LYPD1, CNBD1, LOC100288562,
REXO1L2P, REXO1L1P, TMEM67, RBM12B-AS1, RBM12B, TAF2, MIR4661, RAD54B, FSBP, TRPS1, OTUD6B-AS1, OTUD6B, RALYL, SLC26A7, CA1, RUNX1T1, ZBTB10, CA3, CA2, CA13, ANKRD18B, CIBAR1, FP6628, ENY2, NUDCD1,
PREX2, CYP20A1, PIP4P2, IPO8, KCNV1, STAU2, RSPO2, LOC100505739, ABRA, SLC7A13, SUGT1P1, UBR5, ZFHX4, CAPRIN2, FABP12, FABP4, FABP9, PMP2, LOC286190, LOC440704, BRINP3, RRM2B, ZNF804A, ANXA2P2, PSKH2,
ZC3H6, SLC10A5, IMPA1, ZFAND1, HNF4G, SNX16, XKR9, CCDC91, CHMP4C, FAR2P1, MMP16, MIR4719, LRRC69, LONRF2, ZC2HC1A, ZNF285CP, PKIA, OVCH1, ERGIC2, FAR2, LOC100506606, IL7, FLJ46284, LMNTD1, LOC286189,
LACTB2, ZNF557, MIR875, MIR599, RNF2, ARMC1, AZFP, TRPA1, PPP1R42, WWP1, NCOA2, ALG10B, COPS5, C8orf44-SGK3, SGK3, VCPIP1, SNHG6, SNORD87, C8orf44, TCF24, MCMDC2, PTTG3P, TRIQK, CENPN, C8orf34,
PDE7A, LOC100134240, CSPP1, ARFGEF1, MTFR1, CMC2, ANKRD36C, ETFRF1, DNAI7, IRAG2, LINC01289, PARD3B, LOC645177, LINC00342, LINC02909, MYBL1, KRAS, GPAT2, FAHD2CP, LINC00477, FAM201B, CSMD3, ANGPT1, NDUFB6, TMEM215,
RIPK2, YTHDF3, WDR12, ARID5A, MIR920, EIF3E, HMCN1, RIMS2, BAGE4, BAGE5, BAGE2, BAGE3, STK3, ANKRD39, ANKRD23, SEMA4C, ELOC, GATA3-AS1, ATMIN, FAM95A, SULT1C3, NEURL3, LINC01699, GYS2, RIGI,
MIR1244-3, LINC00987, PZP2P, SPX, LOC100653225, ANKRD20A8P, TOPORS, TZMP1, CLEC4D, CLEC6A, ACO1, CLEC4E, CNNM3, RAMP3, LDHB, MIR3127, CNNM4, MAL, CNNM3-DT, KLRB1, FAM178B, TRIM43, LMAN2L, FER1L5, KANSL3,
LOC374443, ABCC9, CELF5, PRG4, ADRA2B, ASTL, DUSP2, MRPS5, LOC100506393, VOPP1, PLGLA, ETNK1, ZNF514, ZNF2, KCNJ8, C2CD5, CLEC2A, LOC100506159, PROM2, KCNIP3, LOC643085, TRIM43B, KLRF2, FAHD2A, BAGE,
NCAPH, CLEC12A, CLEC2D, SNRNP200, CIAO1, ITPRIPL1, KLRF1, CLEC1B, SLCO1B1, H2AZ2, SLCO1A2, PURB, MIR4657, CLECL1, ZAP70, CCM2, SOX5, SNORA5A, SNORA5C, SNORA5B, IAPP, TAS2R7, CRACDL, LINC00525, FASTKD4,
TAS2R10, TAS2R8, TAS2R9, PRR4, LOC100128364, NACAD, RGS8, SNORA9, SNHG15, PRH1, MIR2053, MYO1G, TAS2R13, LOC284648, KLRK1, IER5, MIR4740, LOC100507520, LOC100130370, CLEC2B, FAHD2B, CNGA3, TMEM127, PDE3A, CFHR4,
MR1, KLRC4-KLRK1, STARD7-AS1, KIAA1614, KLRA1P, KLRC1, FKBP9P1, LAMC2, SUMF2, SLCO1C1, PHKG1, KLRC3, KLRC2, KLRC4, LINC00922, SMC1B, CHCHD2, ERICH5, STARD7, PRH1-PRR4, INPP4A, TAS2R42, TEKT4, LOC442028, CD69,
DCAF13, PRH2, NUPR2, LOC650226, CCT6A, LOC100129361, TAS2R30, GATA3, NMNAT2, BOC, RERGL, PSPH, SLCO1B3, SNORA15, TAS2R68P, PFKFB3, NIPSNAP2, MRPS17, ASB13, TAS2R50, RGS16, ZNF713, LINC01104, COX5B, LOC100506123,
LOC401324, TAS2R31, TAS2R19, POLA2, MIR3186, TAS2R45, TMTC1, TAS2R20, ANKRD36B, COBL, VWA3B, RGPD8, BCAT1, ATN1, ENO2, CACNA1E, CDC42EP2, DPF2, C2orf92
